Adrenocorticotropic hormone excess
Homo sapiens, Human Phenotype Ontology gene annotations

Overproduction of adrenocorticotropic hormone (ACTH), which generally leads secondarily to overproduction of cortisol by the adrenal cortex.

Identifier: HP:0011749
Synonyms: ACTH excess
Parent terms: is a Hyperpituitarism

Genes with this phenotype in their diseases (5):
- CYP11A1 (cytochrome P450 family 11 subfamily A member 1): Inherited isolated adrenal insufficiency due to partial CYP11A1 deficiency (ORPHA:289548, very frequent); 46,XY difference of sex development-adrenal insufficiency due to CYP11A1 deficiency (ORPHA:168558, very frequent); Congenital adrenal insufficiency with 46, XY sex reversal OR 46,XY disorder of sex development-adrenal insufficiency due to CYP11A1 deficiency (OMIM:613743)
- ABCD1 (ATP binding cassette subfamily D member 1): Adrenomyeloneuropathy (ORPHA:139399, frequent)
- CYP17A1 (cytochrome P450 family 17 subfamily A member 1): Congenital adrenal hyperplasia due to 17-alpha-hydroxylase deficiency (ORPHA:90793, frequent)
- HSD3B2 (hydroxy-delta-5-steroid dehydrogenase, 3 beta- and steroid delta-isomerase 2): Congenital adrenal hyperplasia due to 3-beta-hydroxysteroid dehydrogenase deficiency (ORPHA:90791, frequent)
- MCM4 (minichromosome maintenance complex component 4): primary immunodeficiency with natural-killer cell deficiency and adrenal insufficiency (OMIM:609981)
